Organism: Candida parapsilosis CDC317
Source: Gene Ontology annotations
Aspect: biological process
Evidence codes: IEA electronic annotation

Genes annotated directly (1):
- PTR2 (Ptr2p): acts upstream of or within, IEA

GO term: dipeptide import across plasma membrane
The directed movement of a dipeptide from outside of a cell, across the plasma membrane and into the cytosol.
Identifier: GO:0140206
Parent terms: is a dipeptide transmembrane transport; is a oligopeptide import across plasma membrane
